Organism: Rattus norvegicus
Source: Gene Ontology annotations
Aspect: biological process
Evidence codes: IEA electronic annotation; IEP expression pattern; ISO sequence orthology; ISS sequence or structural similarity

Genes annotated directly (4):
- Erbb4 (erb-b2 receptor tyrosine kinase 4): involved in, IEP PMID:28350885
- Nrg1 (neuregulin 1): involved in, IEP PMID:28350885
- Atp2b4 (ATPase plasma membrane Ca2+ transporting 4): involved in, ISS; IEA; ISO
- Rock2 (Rho-associated coiled-coil containing protein kinase 2): involved in, ISO

Further genes annotated to more specific terms (51):
- Ache (acetylcholinesterase)
- Anxa7 (annexin A7)
- Cdk5r1 (cyclin-dependent kinase 5 regulatory subunit 1)
- Chrm1 (cholinergic receptor, muscarinic 1)
- Chrm2 (cholinergic receptor, muscarinic 2)
- Chrm3 (cholinergic receptor, muscarinic 3)
- Chrm4 (cholinergic receptor, muscarinic 4)
- Chrm5 (cholinergic receptor, muscarinic 5)
- Chrna1 (cholinergic receptor nicotinic alpha 1 subunit)
- Chrna10 (cholinergic receptor nicotinic alpha 10 subunit)
- Chrna2 (cholinergic receptor nicotinic alpha 2 subunit)
- Chrna3 (cholinergic receptor nicotinic alpha 3 subunit)
- Chrna4 (cholinergic receptor nicotinic alpha 4 subunit)
- Chrna5 (cholinergic receptor nicotinic alpha 5 subunit)
- Chrna6 (cholinergic receptor nicotinic alpha 6 subunit)
- Chrna7 (cholinergic receptor nicotinic alpha 7 subunit)
- Chrna9 (cholinergic receptor nicotinic alpha 9 subunit)
- Chrnb1 (cholinergic receptor nicotinic beta 1 subunit)
- Chrnb2 (cholinergic receptor nicotinic beta 2 subunit)
- Chrnb3 (cholinergic receptor nicotinic beta 3 subunit)
- Chrnb4 (cholinergic receptor nicotinic beta 4 subunit)
- Chrnd (cholinergic receptor nicotinic delta subunit)
- Chrne (cholinergic receptor nicotinic epsilon subunit)
- Chrng (cholinergic receptor nicotinic gamma subunit)
- Crkl (CRK like proto-oncogene, adaptor protein)
- Gna11 (G protein subunit alpha 11)
- Gnai2 (G protein subunit alpha i2)
- Gnaq (G protein subunit alpha q)
- Hrh3 (histamine receptor H3)
- Hrh4 (histamine receptor H4)
- Itpr1 (inositol 1,4,5-trisphosphate receptor, type 1)
- Large1 (LARGE xylosyl- and glucuronyltransferase 1)
- Ly6al1 (lymphocyte antigen 6 complex, locus A like 1)
- Ly6e (lymphocyte antigen 6 family member E)
- Ly6g6d (lymphocyte antigen 6 family member G6D)
- Ly6g6e (lymphocyte antigen 6 family member G6E)
- Ly6h (lymphocyte antigen 6 family member H)
- Ly6i (lymphocyte antigen 6 complex, locus I)
- Lynx1 (Ly6/neurotoxin 1)
- Lypd1 (Ly6/Plaur domain containing 1)
- Oprm1 (opioid receptor, mu 1)
- Pate14 (prostate and testis expressed 14)
- Pate14l1 (prostate and testis expressed 14 like 1)
- Plcb1 (phospholipase C beta 1)
- Prkcb (protein kinase C, beta)
- Rgs10 (regulator of G-protein signaling 10)
- Rgs8 (regulator of G-protein signaling 8)
- Slurp2 (secreted Ly6/Plaur domain containing 2)
- Sorbs1 (sorbin and SH3 domain containing 1)
- Sorbs2 (sorbin and SH3 domain containing 2)
- Stim1 (stromal interaction molecule 1)

GO term: cellular response to acetylcholine
Any process that results in a change in state or activity of a cell (in terms of movement, secretion, enzyme production, gene expression, etc.) as a result of an acetylcholine stimulus.
Identifier: GO:1905145
Parent terms: is a cellular response to nitrogen compound; is a cellular response to oxygen-containing compound; is a response to acetylcholine
Child terms with annotated genes: acetylcholine receptor signaling pathway (51)
